positive regulation of IRE1-mediated unfolded protein response
Canis lupus familiaris, Gene Ontology annotations

Any process that activates or increases the frequency, rate or extent of the IRE1-mediated unfolded protein response.

Identifier: GO:1903896
Synonyms: positive regulation of endoplasmic reticulum unfolded protein response; IRE1 signaling; positive regulation of IRE1 branch of UPR; positive regulation of UPR signaling by IRE1 stress sensor; up regulation of endoplasmic reticulum unfolded protein response; IRE1 signaling; up regulation of IRE1 branch of UPR; up regulation of IRE1-mediated unfolded protein response
Parent terms: is a positive regulation of endoplasmic reticulum unfolded protein response; is a regulation of IRE1-mediated unfolded protein response
Regulates: positively regulates IRE1-mediated unfolded protein response
Aspect: biological process
Evidence codes: IEA electronic annotation

Genes annotated directly (2):
- AGR2 (anterior gradient 2, protein disulphide isomerase family member): involved in, IEA
- TMEM33 (transmembrane protein 33): involved in, IEA
